# Abdomen Distended

Organism: Homo sapiens
Source: Harmonizome dataset DisGeNET Gene-Phenotype Associations
Set type: phenotype
Association: gene-phenotype associations curated from genetic association studies
Measurement: genetic association by data aggregation from genome-wide association and other genetic association studies

Genes (103):
- EWSR1 (EWS RNA binding protein 1)
- SPIB (Spi-B transcription factor)
- KRT8 (keratin 8)
- POU1F1 (POU class 1 homeobox 1)
- POLG (DNA polymerase gamma, catalytic subunit)
- THRA (thyroid hormone receptor alpha)
- KRT18 (keratin 18)
- RRM2B (ribonucleotide reductase regulatory TP53 inducible subunit M2B)
- SPINT2 (serine peptidase inhibitor, Kunitz type 2)
- WT1 (WT1 transcription factor)
- TPO (thyroid peroxidase)
- SLC26A4 (solute carrier family 26 member 4)
- SLC26A2 (solute carrier family 26 member 2)
- TRIP11 (thyroid hormone receptor interactor 11)
- SLC5A1 (solute carrier family 5 member 1)
- DDRGK1 (DDRGK domain containing 1)
- FOXE1 (forkhead box E1)
- LRP5 (LDL receptor related protein 5)
- DUOXA2 (dual oxidase maturation factor 2)
- NKX2-5 (NK2 homeobox 5)
- IRAK1 (interleukin 1 receptor associated kinase 1)
- SLC26A3 (solute carrier family 26 member 3)
- SPTA1 (spectrin alpha, erythrocytic 1)
- DYNC2H1 (dynein cytoplasmic 2 heavy chain 1)
- FSHR (follicle stimulating hormone receptor)
- SLC5A5 (solute carrier family 5 member 5)
- EPHB4 (EPH receptor B4)
- SAR1B (secretion associated Ras related GTPase 1B)
- DUOX2 (dual oxidase 2)
- SEC63 (SEC63 protein translocation regulator)
- TNFSF15 (TNF superfamily member 15)
- TTC7A (tetratricopeptide repeat domain 7A)
- RET (ret proto-oncogene)
- FLNA (filamin A)
- LMOD1 (leiomodin 1)
- G6PC1 (glucose-6-phosphatase catalytic subunit 1)
- HLA-DQB1 (major histocompatibility complex, class II, DQ beta 1)
- MYLK (myosin light chain kinase)
- DYNC2I2 (dynein 2 intermediate chain 2)
- SPTB (spectrin beta, erythrocytic)
- C1R (complement C1r)
- COL2A1 (collagen type II alpha 1 chain)
- WAS (WASP actin nucleation promoting factor)
- POU2AF1 (POU class 2 homeobox associating factor 1)
- HESX1 (HESX homeobox 1)
- TG (thyroglobulin)
- MESP2 (mesoderm posterior bHLH transcription factor 2)
- TSHR (thyroid stimulating hormone receptor)
- PIGQ (phosphatidylinositol glycan anchor biosynthesis class Q)
- INHBA (inhibin subunit beta A)
- ANK1 (ankyrin 1)
- ZEB2 (zinc finger E-box binding homeobox 2)
- MNX1 (motor neuron and pancreas homeobox 1)
- STX3 (syntaxin 3)
- ITGA6 (integrin subunit alpha 6)
- PHKA2 (phosphorylase kinase regulatory subunit alpha 2)
- DLL3 (delta like canonical Notch ligand 3)
- TRMU (tRNA mitochondrial 2-thiouridylase)
- ARSA (arylsulfatase A)
- POLG2 (DNA polymerase gamma 2, accessory subunit)
- EPB42 (erythrocyte membrane protein band 4.2)
- MMEL1 (membrane metalloendopeptidase like 1)
- FLI1 (Fli-1 proto-oncogene, ETS transcription factor)
- LIPA (lipase A, lysosomal acid type)
- TSHB (thyroid stimulating hormone subunit beta)
- SLC2A2 (solute carrier family 2 member 2)
- IYD (iodotyrosine deiodinase)
- ALG8 (ALG8 alpha-1,3-glucosyltransferase)
- LHX3 (LIM homeobox 3)
- PRKCSH (PRKCSH beta subunit of glucosidase II)
- TCTN2 (tectonic family member 2)
- STAT4 (signal transducer and activator of transcription 4)
- C1QA (complement C1q A chain)
- HLA-DQA1 (major histocompatibility complex, class II, DQ alpha 1)
- THRB (thyroid hormone receptor beta)
- TYMP (thymidine phosphorylase)
- SPP1 (secreted phosphoprotein 1)
- SLC4A1 (solute carrier family 4 member 1 (Diego blood group))
- NPHS1 (NPHS1 adhesion molecule, nephrin)
- MYO5B (myosin VB)
- MECP2 (methyl-CpG binding protein 2)
- ACTG2 (actin gamma 2, smooth muscle)
- IL12A (interleukin 12A)
- TNPO3 (transportin 3)
- PROP1 (PROP paired-like homeobox 1)
- IFT80 (intraflagellar transport 80)
- DYNC2I1 (dynein 2 intermediate chain 1)
- PAX8 (paired box 8)
- IL12RB1 (interleukin 12 receptor subunit beta 1)
- MYH11 (myosin heavy chain 11)
- PHKG2 (phosphorylase kinase catalytic subunit gamma 2)
- FREM2 (FRAS1 related extracellular matrix 2)
- PSAP (prosaposin)
- INSR (insulin receptor)
- LHX4 (LIM homeobox 4)
- NKX2-1 (NK2 homeobox 1)
- WDR35 (WD repeat domain 35)
- SLC9A3 (solute carrier family 9 member A3)
- IRF5 (interferon regulatory factor 5)
- ITGB4 (integrin subunit beta 4)
- BRCA1 (BRCA1 DNA repair associated)
- ALDOB (aldolase, fructose-bisphosphate B)
- UNC80 (unc-80 subunit of NALCN channel complex)

Link: https://www.disgenet.org/browser/0/1/0/C0000731
